# phenindione pharmacodynamics pathway

Organism: Rattus norvegicus
Source: Rat Genome Database Pathway Ontology annotations
Evidence codes: ISO sequence orthology

The pathway of phenindione-target interaction and of the biochemical or physiological responses to drug. Phenindione is used as anticoagulant that antagonizes the vitamin K dependent clotting pathway. Genetic variations can cause differences in the response of the organism to the drug.

Genes annotated directly: ISO from SMPDB (20):
Col1a1 F10 F11 F12 F13a1 F13b F2 F3 F5 F7 F8 F9 Fga Fgb Fgg Ggcx Klkb1 Plat Plg Vkorc1

Identifier: PW:0002494
Parent terms: is a phenindione drug pathway
